Organism: Canis lupus familiaris
Source: Gene Ontology annotations
Aspect: molecular function
Evidence codes: IEA electronic annotation

Genes annotated directly (1):
- ALOX12B: enables, IEA

GO term: arachidonate 8(R)-lipoxygenase activity
Catalysis of the reaction: arachidonate + O2 = (5Z,8R,9E,11Z,14Z)-8-hydroperoxyicosa-5,9,11,14-tetraenoate.
Identifier: GO:0047677
Parent terms: is a oxidoreductase activity, acting on single donors with incorporation of molecular oxygen, incorporation of two atoms of oxygen
